# plus-end kinesin complex

Organism: Mus musculus
Source: Gene Ontology annotations
Aspect: cellular component
Evidence codes: IEA electronic annotation; ISO sequence orthology; ISS sequence or structural similarity

Any complex that includes a dimer of molecules from the kinesin superfamily and any associated proteins, and moves towards the plus end of a microtubule.

Genes annotated directly (1):
- Borcs5 (BLOC-1 related complex subunit 5): colocalizes with, ISS; IEA; ISO

Identifier: GO:0005873
Parent terms: is a kinesin complex
